Gene list: PMC5189936-pgen.1006477.s017.xlsx-IPA Regulator For 121 DEGs-IPA Upstream Regulator Prediction Based On The Expression Of 121 Age-Related Differentially Expressed Genes Up-Regulated In Young
Species: Homo sapiens
Database: Enrichr library Rummagene signatures
Study: PMC5189936
Set type: gene sets mined from supplementary tables of open-access papers
Resource: https://rummagene.com/

Labelled up (633):
ACKR3, ADAM8, ADAMTS9, ADAMTSL4, AEBP1, AFM, AGER, AGO1, AGO2, AGO3, AGO4, AGT, AKIRIN2, ALOX5, ALYREF, AMELX, AMELY, AMFR, ANG, ANGPT2, APLNR, APOC1, APOE, APP, AREG,
ARF6, ASCL2, ASGR1, ASPN, ATF1, ATP7A, BAG3, BAX, BCAR1, BCL11B, BCL2L1, BCL6, BIRC5, BMI1, BMP2, BMP4, BMPR1A, BNIP3L, BRD4, BRMS1, BTBD7, BTC, BTK, BUB1B-PAK6, C3,
CA9, CACTIN, CAMP, CASP3, CBFB, CBL, CBX8, CC2D1A, CCL18, CCL19, CCL2, CCL3, CCL3L1, CCL3L3, CCL5, CCN2, CCND1, CCR1, CCR2, CCR5, CD151, CD164, CD2, CD244, CD276,
CD28, CD300LF, CD3E, CD3G, CD4, CD40LG, CD44, CD47, CD5L, CD9, CD93, CD99, CDCA2, CDK9, CDKN1A, CDKN2A, CEBPA, CEBPE, CHTOP, CHUK, CIITA, CIP2A, CLDN2, CLDN7, CLEC11A,
CLIC4, COL9A1, COMMD3-BMI1, CORT, CREB1, CREB3, CREBBP, CSF1, CSF2, CSF3, CSF3R, CTNNB1, CTSC, CTSS, CUX1, CXCL10, CXCL11, CXCL12, CXCL5, CXCL6, CXCL9, CYP1A2, CYP1B1, CYP4A11, CYP4A22,
DDB1, DDB2, DDR1, DDT, DDTL, DDX3X, DEPTOR, DICER1, DKK3, DLC1, DLL3, DNAH8, DNAJA4, DNTTIP1, DPY30, DYRK1B, EBF1, EBI3, EDN1, EEF1D, EFEMP2, EFNB1, EFNB2, EGF, EGFR,
EGR1, EID2, ELANE, ELF3, ELF4, ELMO1, ENG, EP300, EPHX2, EPO, ERBB2, ERBIN, ERG, ESR1, ETS1, ETS2, ETV4, EZH2, F2R, F3, FADD, FANCA, FANCC, FANCE, FANCF,
FANCG, FANCL, FAS, FERD3L, FGF1, FGF13, FGF16, FGF3, FGFR2, FGFR3, FKBP1A, FKBP1C, FKBP8, FLCN, FLT3LG, FMOD, FMR1, FN1, FOSL1, FOXC1, FOXC2, FOXO1, FOXO4, FOXP3, FRZB,
GABPA, GABPB1, GADD45A, GATA1, GATA2, GATA3, GATA6, GBP1, GBP2, GBP3, GBX2, GDF2, GFI1, GFRA1, GIT1, GLI2, GNA15, GNAI2, GNL3, GPD1, GPR37L1, GPR68, GTF3A, HAS2, HBEGF,
HDAC1, HDAC10, HDAC3, HEPH, HES7, HGF, HIF1A, HINT1, HMGB2, HNRNPL, HOXA10, HOXA7, HOXA9, HOXB7, HPSE, HRAS, HS6ST1, HS6ST2, HTT, HUWE1, ICAM1, ICOS, ID2, ID3, ID4,
IFNA1, IFNA10, IFNA13, IFNA14, IFNA16, IFNA17, IFNA2, IFNA21, IFNA4, IFNA5, IFNA6, IFNA7, IFNA8, IFNB1, IFNG, IFNGR1, IFNL1, IFNL2, IFNL3, IGF1, IGF2, IGFBP3, IKBKB, IKBKE, IKZF1,
IKZF4, IL10, IL11, IL12A, IL12B, IL12RB2, IL13, IL15, IL17A, IL17B, IL18, IL19, IL1A, IL1B, IL1R1, IL2, IL20, IL21, IL23A, IL27, IL2RG, IL3, IL4, IL5, IL6,
IL6R, IL7, IL7R, INHBA, INSIG1, INSR, IRF1, IRF3, IRF4, IRF5, IRF8, ITGA1, ITGA4, ITGA5, ITGB2, ITGB4, ITK, JAG1, JAG2, JAK2, JDP2, JUN, JUND, KAT2A, KAT5,
KCNN4, KDM2B, KDM8, KEAP1, KIF3A, KIT, KITLG, KLF2, KLF5, KLK4, KLRB1, KLRD1, KRT14, KRT17, KSR1, L1CAM, LAMA1, LCK, LEF1, LEFTY2, LIF, LILRA1, LILRA2, LILRA3, LILRA4,
LILRA6, LILRB1, LILRB2, LILRB5, LITAF, LMX1A, LMX1B, LOXL1, LOXL2, LRP1, LRRC26, LTA, LTB, LTBR, LY86, LYN, MAML1, MAML2, MAML3, MAP2K1, MAP2K3, MAP3K10, MAP3K14, MAP3K7, MAPK1,
MAPK14, MAPK3, MAPK8, MATK, MBD1, MBD2, MECP2, MED13, MEFV, MEIS2, MEOX1, MIB1, MIF, MITF, MMP12, MMP3, MMP9, MNDA, MOG, MRC1, MRTFA, MRTFB, MSC, MSGN1, MSI1,
MSLN, MSR1, MTA1, MTBP, MTF1, MTOR, MUC5AC, MYB, MYD88, N4BP2L2, NAGLU, NAP1L1, NCOR1, NCR1, NCR3, NCSTN, NDST2, NEU3, NEUROG1, NFATC1, NFATC2, NFE2L2, NFKB1, NFKB2, NFKBIA,
NFKBIB, NGF, NKX2-1, NKX2-3, NKX3-1, NKX3-2, NLRP12, NODAL, NOP58, NOS2, NOTCH3, NPM1, NQO1, NQO2, NR1H2, NR1H3, NR3C1, NR4A1, NUDT2, ORAI1, OSM, P2RX4, PAK1, PAK6, PATZ1,
PAX5, PAX6, PAX9, PDGFA, PDGFD, PGF, PGK1, PHF8, PIAS2, PIAS3, PIGR, PLAG1, PLAU, PLAUR, PML, PNPT1, PODXL, PPARG, PRAG1, PRDM1, PRKAA1, PRKAA2, PRNP, PROCR, PRPF4,
PRSS8, PSEN1, PTBP1, PTEN, PTF1A, PTGER2, PTGER4, PTGS2, PTHLH, PTMA, PTPN11, PTPRCAP, PTX3, PYHIN1, RAB23, RAF1, RAG1, RAPGEF4, RAX, RB1CC1, RBM15, RBPJL, RC3H1, RECK, RELA,
RELB, RET, RFXANK, RLIM, RNF111, RNF17, RPA1, RPL13A, RPRD1A, RRM2, RUNX1, RUNX1T1, RUNX2, RUNX3, S100A4, SARM1, SATB1, SCUBE3, SDC1, SDC2, SELL, SEMA3F, SERPINE2, SFN, SFRP5,
SIN3A, SKIL, SLA, SLA2, SLC16A3, SLC25A13, SLC39A8, SLC9A3, SMAD1, SMAD2, SMAD3, SMAD7, SMARCA4, SMARCB1, SMARCC1, SMARCD3, SMO, SNAI1, SNAI2, SNW1, SOD2, SOST, SOX1, SOX11, SOX12,
SOX9, SP1, SPEN, SPI1, SPP1, SRA1, SRF, ST8SIA1, STAMBP, STAP2, STAT1, STAT2, STAT3, STAT5A, STAT6, STK11, SULF1, TAB1, TAB2, TADA2B, TAF4, TAGLN, TAT, TBX20, TBXT,
TCF12, TCF3, TCFL5, TCL1A, TFAP2C, TGFB1, TGFB3, TGFBR1, TGFBR2, THBS2, TICAM1, TICAM2, TMBIM1, TMPRSS2, TNF, TNFAIP6, TNFRSF11A, TNFRSF14, TNFRSF1A, TNFRSF1B, TNFRSF8, TNFRSF9, TNFSF12, TNFSF12-TNFSF13, TNFSF15,
TNNI3, TONSL, TP53, TP73, TRADD, TRAF2, TRAF6, TRAT1, TREM1, TRPV4, TWIST1, TXK, TXNDC5, UBE2K, UBP1, VCL, VEGFC, WNT5B, WWP2, YWHAE, YY2, ZBTB7B, ZFP91, ZG16B, ZIC1,
ZIC2, ZMIZ1, ZNF217, ZNF219, ZNF384, ZNF423, ZNF451, ZNF521
